Organism: Macaca mulatta
Source: Gene Ontology annotations
Aspect: biological process
Evidence codes: IEA electronic annotation

Genes annotated directly (1):
- SUPT6H (SPT6 homolog, histone chaperone and transcription elongation factor): involved in, IEA

Further genes annotated to more specific terms (17):
MAD2L2 RIF1 SHLD1 PARP3 TGFB1 TFRC MSH2 KMT5C SLC15A4 TNFSF13 PAXIP1 PMS2 TNFSF12 LOC114678803 TP53BP1 MLH1 HMCES

GO term: regulation of isotype switching
Any process that modulates the frequency, rate or extent of isotype switching.
Identifier: GO:0045191
Synonyms: regulation of class switch recombination; regulation of class switching; regulation of isotype switch recombination
Parent terms: is a regulation of DNA recombination; is a regulation of immunoglobulin production; is a regulation of immunoglobulin mediated immune response; is a regulation of B cell activation
Regulates: regulates isotype switching
Child terms with annotated genes: negative regulation of isotype switching (1); positive regulation of isotype switching (15); regulation of isotype switching to IgA isotypes (6); regulation of isotype switching to IgG isotypes (5)
